Organism: Drosophila melanogaster
Source: FlyEnrichr library KEGG 2019
Set type: genes taking part in a curated pathway

Genes (23):
- Vha100-3 (Vacuolar H[+] ATPase 100kD subunit 3)
- Vha100-5 (Vacuolar H[+] ATPase 100kD subunit 5)
- alphaTub84B (alpha-Tubulin at 84B)
- Rac1 (Rac1)
- VhaSFD (Vacuolar H[+]-ATPase SFD subunit)
- Act5C (Actin 5C)
- VhaPPA1-1 (Vacuolar H[+] ATPase PPA1 subunit 1)
- Rab7 (Rab7)
- Rab5 (Rab5)
- CG13426 (uncharacterized protein)
- mys (myospheroid)
- Act57B (Actin 57B)
- VhaPPA1-2 (Vacuolar H[+] ATPase PPA1 subunit 2)
- Sec61gamma (Sec61 gamma subunit)
- CtsL1 (Cathepsin L1)
- alphaTub84D (alpha-Tubulin at 84D)
- Vha100-1 (Vacuolar H[+] ATPase 100kD subunit 1)
- CG8860 (uncharacterized protein)
- Act42A (Actin 42A)
- Itgbn (Integrin betanu subunit)
- Rac2 (Rac2)
- Vha100-4 (Vacuolar H[+] ATPase 100kD subunit 4)
- Vha100-2 (Vacuolar H[+] ATPase 100kD subunit 2)

Set: alphaTub85E
